fyn
Homo sapiens, Harmonizome dataset GeneRIF Biological Term Annotations

FYN proto-oncogene, Src family tyrosine kinase. This gene is a member of the protein-tyrosine kinase oncogene family. It encodes a membrane-associated tyrosine kinase that has been implicated in the control of cell growth. The protein associates with the p85 subunit of phosphatidylinositol 3-kinase and interacts with the fyn-binding protein. Alternatively spliced transcript variants encoding distinct isoforms exist. [provided by RefSeq, Jul 2008] (NCBI Entrez Gene Database, 2534)

Set type: biological term
Association: gene-biological term associations from literature-supported statements describing functions of genes
Measurement: association by literature curation

Genes (84):
ABL1 AGAP2 AKT1 ANXA2 APP ARHGAP32 ARHGAP33 ARHGEF7 BCAR1 CBL CD2 CD244 CD36 CD48 CD5 CD70 CDCP1 CDH1 CMA1 CRMP1 DAB1 DLG4 DSCAM EGFR EGR1
FES FGF2 FGFR2 FLOT1 FRK FYB1 FYN FZD2 GNA12 GNA13 GNAQ GNB1 GP6 HAVCR1 HGF HRAS IFNG ITGA6 ITGB1 ITGB4 ITGB6 KHDRBS1 KIRREL1 KIT KMT2A
LCK LGALS1 LHCGR LRP8 LYN MAP2 MAPT MIR125A NFAT5 NTN1 NTRK1 PECAM1 PIK3CA PLCG1 PLD2 POLL PRKAA2 PRNP PTK2 PTK2B PTPA PTPN11 PTPRT SERPINF1 SH2D1A
SP1 SRC STAT5A SYK TJP1 TMEM47 UNC119 UNC5C YES1
